Gene list: PMC4348661-srep08748-s1.pdf-183-PKDCC PKDCC
Species: Homo sapiens
Database: Enrichr library Rummagene kinases
Study: PMC4348661
Set type: gene sets mined from supplementary tables of open-access papers
Resource: https://rummagene.com/

Genes (21):
- ATPAF1 (ATP synthase mitochondrial F1 complex assembly factor 1)
- CDKN2C (cyclin dependent kinase inhibitor 2C)
- CSPG4 (chondroitin sulfate proteoglycan 4)
- ELK4 (ETS transcription factor ELK4)
- GNB4 (G protein subunit beta 4)
- LRPPRC (leucine rich pentatricopeptide repeat containing)
- MDM4 (MDM4 regulator of p53)
- MYNN (myoneurin)
- NCEH1 (neutral cholesterol ester hydrolase 1)
- PIGF (phosphatidylinositol glycan anchor biosynthesis class F)
- PLD1 (phospholipase D1)
- RCN2 (reticulocalbin 2)
- SIN3A (SIN3 transcription regulator family member A)
- SLC41A1 (solute carrier family 41 member 1)
- SRBD1 (S1 RNA binding domain 1)
- TMCC2 (transmembrane and coiled-coil domain family 2)
- TMX1 (thioredoxin related transmembrane protein 1)
- TSPAN3 (tetraspanin 3)
- UBE2Q2 (ubiquitin conjugating enzyme E2 Q2)
- ZFYVE9 (zinc finger FYVE-type containing 9)
- ZMAT3 (zinc finger matrin-type 3)
